microRNA set: intracellular phosphate ion homeostasis (GO:0030643)
Species: Mus musculus
Database: miEAA, GO Annotations indirect mature

microRNAs (24):
mmu-miR-124-3p, mmu-miR-126a-5p, mmu-miR-155-5p, mmu-miR-181a-5p, mmu-miR-181b-5p, mmu-miR-181c-5p, mmu-miR-181d-5p, mmu-miR-223-3p, mmu-miR-24-3p, mmu-miR-27a-3p, mmu-miR-298-5p, mmu-miR-3065-5p, mmu-miR-30e-5p, mmu-miR-340-5p, mmu-miR-34b-5p, mmu-miR-362-5p, mmu-miR-377-3p, mmu-miR-425-5p, mmu-miR-466d-5p, mmu-miR-466i-5p, mmu-miR-466k, mmu-miR-466l-5p, mmu-miR-5101, mmu-miR-758-3p
